French Canadian Leigh disease
Drosophila melanogaster, Alliance of Genome Resources disease annotations

A cytochrome-c oxidase deficiency disease characterized by metabolic and/or neurological crises, chronic hyperlactataemia, hypotonia, ataxia, mild facial dysmorphism, delayed development and development of lesions in the brainstem and basal ganglia that has material basis in homozygous or compound heterozygous mutations in LRPPRC on 2p21.

Identifier: DOID:0111180
Synonyms: CONGENITAL LACTIC ACIDOSIS, SAGUENAY-LAC-SAINT-JEAN TYPE; Cox deficiency, French Canadian type; COX deficiency, Saguenay Lac Saint Jean type; cytochrome c oxidase deficiency, French Canadian type; Leigh syndrome, French Canadian type; Leigh syndrome, Saguenay Lac Saint Jean type
Parent terms: is a Leigh disease
Evidence codes: IEA electronic annotation

Associated genes (2):
- bsf (bicoid stability factor): implicated via orthology, IEA based on LRPPRC (Hsa), lrpprc (Dre)
- Lrpprc2 (Leucine-rich pentatricopeptide repeat containing 2): implicated, CEA (Lrpprc2<E>) PMID:37098042; CEA (Lrpprc2<A>) PMID:37098042 | implicated via orthology, IEA based on LRPPRC (Hsa), lrpprc (Dre)
